Relations of Homo sapiens FASTKD2 in MSigDB transcription factor motif sets, through Pathway Commons

FASTKD2 has its expression controlled by HMGA1; MEIS1; MIF; NRF1; RFX1.